Organism: Homo sapiens
Source: Harmonizome dataset PFOCR Pathway Figure Associations 2024
Set type: pathway
Association: protein-pathway associations extracted from figures in published literature
Measurement: association by literature curation

Genes (11):
DEPTOR, IGF1, IRS1, MLST8, MTOR, PDK1, PTEN, RHEB, RICTOR, TSC1, TSC2

Set: PMC3151419__F6
Regulation of the mTOR signaling pathway by insulin and growth factors (Pathway Figure Optical Character Recognition, )
Study: PMC3151419
Link: https://pfocr.wikipathways.org/figures/PMC3151419__F6.html
